Disease: Anxiety States, Neurotic
Species: Homo sapiens
Database: DisGeNET, all sources
UMLS: C0376280
Class: Mental or Behavioral Dysfunction

Score 0.3 or more (44):
- ADORA2A (adenosine A2a receptor)
- APP (amyloid beta precursor protein)
- CACNA1C (calcium voltage-gated channel subunit alpha1 C)
- CHRNA5 (cholinergic receptor nicotinic alpha 5 subunit)
- CHRNB2 (cholinergic receptor nicotinic beta 2 subunit)
- CNR1 (cannabinoid receptor 1)
- CRH (corticotropin releasing hormone)
- CRHR1 (corticotropin releasing hormone receptor 1)
- CRHR2 (corticotropin releasing hormone receptor 2)
- CRP (C-reactive protein)
- DNMT1 (DNA methyltransferase 1)
- DRD2 (dopamine receptor D2)
- FMR1 (fragile X messenger ribonucleoprotein 1)
- FOS (Fos proto-oncogene, AP-1 transcription factor subunit)
- GABRA2 (gamma-aminobutyric acid type A receptor subunit alpha2)
- GLO1 (glyoxalase I)
- GNB1 (G protein subunit beta 1)
- GRM8 (glutamate metabotropic receptor 8)
- HTR7 (5-hydroxytryptamine receptor 7)
- IFNA2 (interferon alpha 2)
- MAPT (microtubule associated protein tau)
- MDK (midkine)
- MECP2 (methyl-CpG binding protein 2)
- MIF (macrophage migration inhibitory factor)
- NPY (neuropeptide Y)
- NPY1R (neuropeptide Y receptor Y1)
- OXT (oxytocin/neurophysin I prepropeptide)
- PAM (peptidylglycine alpha-amidating monooxygenase)
- SERPINA1 (serpin family A member 1)
- SLC6A3 (solute carrier family 6 member 3)
- SLC6A4 (solute carrier family 6 member 4)
- TG (thyroglobulin)
- TNF (tumor necrosis factor)
- UCN (urocortin)
- EOMES (eomesodermin)
- CARTPT (CART prepropeptide)
- MAGI2 (membrane associated guanylate kinase, WW and PDZ domain containing 2)
- RAI1 (retinoic acid induced 1)
- DISC1 (DISC1 scaffold protein)
- SHANK1 (SH3 and multiple ankyrin repeat domains 1)
- DIXDC1 (DIX domain containing 1)
- TAFA2 (TAFA chemokine like family member 2)
- MIR34A (microRNA 34a)
- NPS (neuropeptide S)
